# hereditary spastic paraplegia 90B

Organism: Mus musculus
Source: Alliance of Genome Resources disease annotations
Evidence codes: IEA electronic annotation

A hereditary spastic paraplegia characterized by motor impairment and progressive lower limb spasticity that has material basis in homozygous mutation in the SPTSSA gene on chromosome 14q13.1.

Associated genes (2):
- Gm6993 (predicted gene 6993): implicated via orthology, IEA based on SPTSSA (Hsa)
- Sptssa (serine palmitoyltransferase, small subunit A): implicated via orthology, IEA based on SPTSSA (Hsa)

Identifier: DOID:0070460
Synonyms: spastic paraplegia 90B, autosomal recessive; SPG90B
Parent terms: is a autosomal dominant disease; is a autosomal recessive disease; is a hereditary spastic paraplegia
